# acetylcholine catabolic process in synaptic cleft

Organism: Drosophila melanogaster
Source: Gene Ontology annotations
Aspect: biological process
Evidence codes: IEA electronic annotation

The chemical reactions and pathways resulting in the breakdown of acetylcholine that occurs in the synaptic cleft during synaptic transmission.

Genes annotated directly (1):
- Ace (Acetylcholine esterase): involved in, IEA

Identifier: GO:0001507
Synonyms: acetylcholine breakdown in synaptic cleft; acetylcholine degradation in synaptic cleft
Parent terms: is a acetylcholine catabolic process; part of synaptic transmission, cholinergic
